GO term: paranodal junction
Species: Canis lupus familiaris
Database: Gene Ontology annotations
Description: A highly specialized cell-cell junction found in vertebrates, which forms between a neuron and a glial cell, and has structural similarity to Drosophila septate junctions. It flanks the node of Ranvier in myelinated nerve and electrically isolates the myelinated from unmyelinated nerve segments and physically separates the voltage-gated sodium channels at the node from the cluster of potassium channels underneath the myelin sheath.
Identifier: GO:0033010
Synonyms: axoglial septate junction; paranodal axoglial junction; paranodal septate junction
Parent terms: is a cell-cell junction
Aspect: cellular component
Evidence codes: IEA electronic annotation

Genes annotated directly: located in, IEA (5):
- CLDN19 (claudin 19)
- CNTNAP2 (contactin associated protein 2)
- JAM3 (junctional adhesion molecule 3)
- CNTNAP1 (contactin associated protein 1)
- KCNA2 (potassium voltage-gated channel subfamily A member 2)
